Organism: Bos taurus
Source: Gene Ontology annotations
Aspect: biological process
Evidence codes: IEA electronic annotation

Genes annotated directly (2):
- POPDC1 (popeye domain cAMP effector 1): involved in, IEA
- NDRG4 (NDRG family member 4): involved in, IEA

Further genes annotated to more specific terms (6):
- EDN1 (endothelin 1)
- EDNRA (endothelin receptor type A)
- FLRT3 (fibronectin leucine rich transmembrane protein 3)
- MESP1 (mesoderm posterior bHLH transcription factor 1)
- NOTCH1 (notch receptor 1)
- PDGFRB (platelet derived growth factor receptor beta)

GO term: cell migration involved in heart development
The orderly movement of a cell from one site to another that will contribute to the progression of the heart over time, from its initial formation, to the mature organ.
Identifier: GO:0060973
Parent terms: is a cell migration; part of heart development
Child terms with annotated genes: cardiac neural crest cell migration involved in outflow tract morphogenesis (2); cell migration involved in endocardial cushion formation (1); cell migration to the midline involved in heart development (1); proepicardium cell migration involved in pericardium morphogenesis (1); cell migration involved in heart formation (1); cell migration involved in coronary angiogenesis (1)
